GO0006467 protein thiol disulfide exchange
Mus musculus, miEAA, miRWalk GO mature

microRNAs (2):
mmu-miR-26a-5p mmu-miR-7b-5p
